Organism: Homo sapiens
Source: DGIdb

Targets (39):
- AKR1C3 (aldo-keto reductase family 1 member C3): NCI
- AMH (anti-Mullerian hormone): NCI
- APOA1 (apolipoprotein A1): NCI
- AQP9 (aquaporin 9): NCI
- AR (androgen receptor): agonist; ChEMBL, DTC, TEND, TTD, TdgClinicalTrial
- BAX (BCL2 associated X, apoptosis regulator): NCI
- CAV1 (caveolin 1): NCI
- CGA (glycoprotein hormones, alpha polypeptide): NCI
- CHAT (choline O-acetyltransferase): NCI
- CXCL10 (C-X-C motif chemokine ligand 10): NCI
- CYP1A2 (cytochrome P450 family 1 subfamily A member 2): DTC
- CYP2B6 (cytochrome P450 family 2 subfamily B member 6): NCI
- CYP2C19 (cytochrome P450 family 2 subfamily C member 19): DTC
- CYP2D6 (cytochrome P450 family 2 subfamily D member 6 (gene/pseudogene)): DTC
- CYP3A4 (cytochrome P450 family 3 subfamily A member 4): DTC, PharmGKB
- CYP3A5 (cytochrome P450 family 3 subfamily A member 5): PharmGKB
- DBH (dopamine beta-hydroxylase): NCI
- ESR1 (estrogen receptor 1): DTC
- FAS (Fas cell surface death receptor): NCI
- GALR1 (galanin receptor 1): NCI
- H2AX (H2A.X variant histone): NCI
- HNF4A (hepatocyte nuclear factor 4 alpha): NCI
- LCAT (lecithin-cholesterol acyltransferase): NCI
- MYO9B (myosin IXB): NCI
- NOS1 (nitric oxide synthase 1): NCI
- NPPC (natriuretic peptide C): NCI
- NR3C1 (nuclear receptor subfamily 3 group C member 1): DTC
- OXTR (oxytocin receptor): NCI
- RORC (RAR related orphan receptor C): DTC
- RXRA (retinoid X receptor alpha): DTC
- SLCO1A2 (solute carrier organic anion transporter family member 1A2): NCI
- SOAT1 (sterol O-acyltransferase 1): NCI
- TARP (TCR gamma alternate reading frame protein): NCI
- TDP1 (tyrosyl-DNA phosphodiesterase 1): DTC
- TGFB1 (transforming growth factor beta 1): NCI
- TNFRSF11B (TNF receptor superfamily member 11b): NCI
- UGT1A5 (UDP glucuronosyltransferase family 1 member A5): NCI
- USP9Y (ubiquitin specific peptidase 9 Y-linked): NCI
- VDR (vitamin D receptor): NCI

Compound: TESTOSTERONE
